Transcription factor: ZNF367 (zinc finger protein 367)
Species: Homo sapiens
Database: ChEA3 tissue library, osteoblast
Content: genes co-expressed with the factor in samples of this tissue

Co-expressed genes (300):
WDHD1, TCF19, RBL1, BRCA1, USP1, ATAD2, CCNE2, DCLRE1B, PAQR4, PRPS2, FAM111B, FIGNL1, TFDP1, DDIAS, EXO1, MCM10, DTL, MIS18A, CCDC15, CHEK1, MCM8, POLQ, MCM4, MMS22L, E2F8,
UHRF1, CEP128, DONSON, KREMEN2, SPDL1, STIL, FANCA, ATAD5, POLA1, SKA1, KNTC1, DNAJC9, SLBP, WDR76, HELLS, CDC7, SHCBP1, TOPBP1, BUD13, HAUS2, FBXO5, UCHL5, BLM, EZH2, FANCB,
BRI3BP, RBBP8, RMI1, ERI1, PLK4, DCK, PKMYT1, PDSS1, SLF1, MRM2, MSH6, LIN9, E2F1, CDC25A, HAUS8, SKA3, SMC3, CLSPN, DSN1, MCM6, CGAS, TRA2B, RAD54L, MYO19, CHAF1B,
RAD18, ZNF730, PPP1R14B, SMC2, ZNF724, PDXP, SRSF7, NR2C2AP, RBM8A, CLN6, GNG2, DBF4, NCAPG, DNMT1, CENPU, POLD3, ZWILCH, MTFR2, CDC6, C5orf34, HAT1, TOMM40, AGPAT5, RAD51, EXOSC9,
RMI2, CEP55, CPAP, ERCC6L, BRIP1, RRM1, CDC45, NCAPG2, TTF1, RFC4, THAP10, CENPO, ZMYND19, ZWINT, NAP1L4, ZNF738, SGO2, ZBTB2, E2F2, BRCA2, C4orf46, MSH2, NUP43, CDK2, CDCA5,
ATRIP, EME1, KIFC1, TUBGCP3, TUBB6, RAD54B, FEN1, CCDC18, DEK, TRMT6, CDCA7, AKAP7, GMNN, CENPK, CDK1, CDKN2C, ABHD11, CIP2A, SASS6, KIF15, PRIM1, DSCC1, MCMBP, RNF138, TEDC2,
ZGRF1, MELK, SLC35B1, CENPP, TIMM21, TPM3, SERBP1, SUPT16H, SRSF1, KIF18B, KIF24, GSTCD, C18orf54, KDM4D, BARD1, ESCO2, RFC3, YEATS4, RECQL4, RBM3, ITPKA, ZNF100, FBXO43, LIN54, HNRNPD,
ORC1, GPRIN1, CDCA4, APOBEC3B, TEDC1, FANCD2, MAD2L2, H2AZ1, DTD1, POLE, DCPS, RAD51AP1, LMNB2, ALYREF, CCDC77, ZNF492, ARL6IP6, PBK, CBX3, HAUS6, SGO1, TCOF1, SMS, EBNA1BP2, CDKN2D,
NUP62, PIMREG, H3-3B, TAF5, SPATA33, PAGR1, NPM1P9, FANCM, TIPIN, TONSL, MCM3, XRCC2, HAUS3, MZT1, AUNIP, DUSP12, RASSF1, DPF1, SMC4, GINS3, RP11-564D11.3, RP11-381E24.1, CCDC138, CLDN4, PEMT,
CSTF2, FANCE, TYMS, LMNB1, SMC1A, SSRP1, KIF11, ENOPH1, MBOAT1, PAK1, ESPL1, HROB, NEIL3, CCNA2, WDR62, RRM2, DRAP1, NASP, CBX5, SNRPA1, FANCI, CARMIL2, POLD1, HJURP, TDP1,
HMGB1, TIMELESS, CNRIP1, LRRCC1, ACRV1, HAUS5, TRIP13, SNX5, TADA2A, TYRO3, TICRR, MSANTD3, C9orf40, UBR7, DEPDC1, ANLN, C1QTNF2, ARPC1A, NUF2, PASK, MTBP, KIF14, POLA2, AC004381.6, DNA2,
ZNF530, H2AZ2, PPAT, NEMP1, PAICS, TMPO, HMGB2, CEP15, TEX30, HNRNPAB, FARSB, PDAP1, NUP107, MAD2L1, KIF20B, ADISSP, EFHD2, GINS2, PARP2, NUCLEOLIN, ASF1B, DMC1, CDCA2, KIF4A, RNPS1
